Organism: Rattus norvegicus
Source: Rat Genome Database disease ontology annotations
Evidence codes: ISO sequence orthology

Genes annotated directly (1):
- Rragd (Ras-related GTP binding D): ISO from OMIM; ISO from ClinVar PMID:25741868

Disease: renal hypomagnesemia 7, with or without dilated cardiomyopathy
A hypomagnesemia characterized by renal salt wasting resulting in hypomagnesemia with secondary effects such as hypokalemia or hypocalcemia that has material basis in heterozygous mutation in the RRAGD gene on chromosome 6q15.
Identifier: DOID:0060972
Synonyms: HOMG7; RRAGD-RELATED CONDITION
Parent terms: is a autosomal dominant disease; is a primary hypomagnesemia; is a renal tubular transport disease
